# CADMIUM ACETATE

Organism: Homo sapiens
Source: DGIdb

Targets (8):
- KDM4E (lysine demethylase 4E): DTC
- TP53 (tumor protein p53): DTC
- APEX1 (apurinic/apyrimidinic endodeoxyribonuclease 1): DTC
- ALOX15 (arachidonate 15-lipoxygenase): DTC
- VDR (vitamin D receptor): DTC
- ALDH1A1 (aldehyde dehydrogenase 1 family member A1): DTC
- POLK (DNA polymerase kappa): DTC
- USP2 (ubiquitin specific peptidase 2): DTC
